Gene set: Crandall syndrome
Species: Homo sapiens
Database: Enrichr library Rare Diseases AutoRIF ARCHS4 Predictions
Set type: genes associated with a disease
Resource: https://amp.pharm.mssm.edu/geneshot/

Genes (200):
ANTXR1 NAV3 PDE1C SCN8A LRP6 FMNL2 NFASC TAGLN COL11A1 DKK3 AGAP1 COL16A1 FN1 CACHD1 QKI CALU DDR2 LRP1 SPAG9 ADAMTS7 KATNAL1 MYH10 CORO2B ARL10 DCHS1
MACF1 LAMB2 SEPTIN11 HEG1 ADGRL3 BACE1 MRC2 SDC3 SYDE1 PCDHGC3 WASF3 MXRA8 RBFOX2 TEAD1 LAMC1 MAP2 ARHGAP35 FERMT2 LTBP2 DYNC1LI2 FKBP10 SCRN1 STARD9 NDST1 RAB11FIP3
WDFY3 SH3PXD2B ITGA11 ATP2B4 CDH2 SASH1 ROBO1 DOCK1 DYNC1H1 MTCL1 COL6A2 PRRX1 PTPRD NLGN2 MAP1A AFDN HOOK3 SBF2 LOX TNRC6A AKT3 SLC12A4 DOCK7 CTIF PAFAH1B1
APBB2 PTK7 ADAMTS2 TENM3 EXT1 GPX8 FGF5 LAMB1 FRMD6 ARHGEF17 DLC1 PTPN14 NID2 CCDC14 MAP3K12 CALD1 MAP4 FGFR1 SSC5D MAP4K4 ANK2 SYT11 COL1A2 MXRA7 ENAH
CAMSAP2 C1orf198 FBXL7 MTCL2 FAM168A DST ADAMTS12 ZNF704 RCN3 AFF4 JCAD CLMP ADGRL2 NID1 RPAP2 DAB2 SERPINH1 EVC THY1 PXDN WNT5B PSD3 PCDH10 SPOCK1 FAM114A1
MPDZ COL6A1 SHC3 PDGFRB NUAK1 CLIC4 CKAP4 ADAMTSL1 PTPN21 LPAR1 EFEMP2 SPTBN1 COL5A1 PCOLCE CDH11 SPTAN1 CNTNAP1 KIRREL1 TIMP2 P3H3 LAMA4 PDGFRA ARHGAP21 RAI14 SRD5A1
JAM3 COL1A1 TRAM2 PTPRG FKBP9 PEAK1 FSTL1 KIF1B NAV2 SPARC DENND2B DCLK1 BMPR2 PHLDB1 CCN2 SH3BP4 PTPRS COL12A1 REV3L CEP170 TMEM47 SH3PXD2A ARHGEF40 DCLK2 CLASP2
LOXL2 CRIM1 NCKAP1 POSTN FMN2 CHST3 PKD1 COL5A2 TAOK1 COL6A3 LTBP1 FAT4 ITGBL1 INTU DSEL TANC2 GAREM2 RTN4 ALDH1L2 MEGF8 VGLL3 CCDC80 PARVA KALRN AFAP1
